Relations of Homo sapiens BPIFA3 in curated interaction databases, through Pathway Commons

BPIFA3 interacts with DNAJC21 (BioGRID) [PMID 35271311]; PFN1 (BioGRID) [PMID 35271311]; PRKN (BioGRID) [PMID 35256949].